Organism: Aspergillus nidulans FGSC A4
Source: Gene Ontology annotations
Aspect: molecular function
Evidence codes: IBA biological aspect of ancestor; IEA electronic annotation; IMP mutant phenotype

Genes annotated directly (3):
- ANIA_06362 (putative arsenate reductase (Arc2)): enables, IBA
- ANIA_06040: enables, IBA
- nimT: enables, IMP PMID:1534750; IBA; IEA

Genes annotated directly: enables, IBA; IEA (4):
- ptpA (protein ptpA)
- ANIA_10780 (putative phosphatidylinositol-3,4,5-trisphosphate 3-phosphatase)
- ptpB
- ltpA

Genes annotated directly: enables, IEA (9):
yphA, pps1, dspC, ANIA_09355, ptyA, dspD, ANIA_04057, ANIA_10864, cdcA

GO term: protein tyrosine phosphatase activity
Catalysis of the reaction: protein tyrosine phosphate + H2O = protein tyrosine + phosphate.
Identifier: GO:0004725
Parent terms: is a phosphoprotein phosphatase activity
Child terms with annotated genes: MAP kinase tyrosine phosphatase activity (1)
